Organism: Homo sapiens
Source: Harmonizome dataset MotifMap Predicted Transcription Factor Targets
Set type: transcription factor
Association: target gene-transcription factor associations predicted using known transcription factor binding site motifs
Measurement: association by computational motif search

Genes (80):
- AAMDC (adipogenesis associated Mth938 domain containing)
- ACTR3 (actin related protein 3)
- ADAR (adenosine deaminase RNA specific)
- ADGRG6 (adhesion G protein-coupled receptor G6)
- ADGRL3 (adhesion G protein-coupled receptor L3)
- ADK (adenosine kinase)
- AKAP13 (A-kinase anchoring protein 13)
- ARHGAP33 (Rho GTPase activating protein 33)
- ARL5B (ARF like GTPase 5B)
- ASIC4 (acid sensing ion channel subunit family member 4)
- BAHD1 (bromo adjacent homology domain containing 1)
- CA14 (carbonic anhydrase 14)
- CLN6 (CLN6 transmembrane ER protein)
- CNTNAP1 (contactin associated protein 1)
- CRYBG2 (crystallin beta-gamma domain containing 2)
- CXXC5 (CXXC finger protein 5)
- DUSP7 (dual specificity phosphatase 7)
- ELMOD3 (ELMO domain containing 3)
- ERF (ETS2 repressor factor)
- EXTL3 (exostosin like glycosyltransferase 3)
- FNDC1 (fibronectin type III domain containing 1)
- FOXL1 (forkhead box L1)
- FSTL3 (follistatin like 3)
- GGT7 (gamma-glutamyltransferase 7)
- GHR (growth hormone receptor)
- GLI1 (GLI family zinc finger 1)
- GTF2IRD1 (GTF2I repeat domain containing 1)
- HECTD3 (HECT domain E3 ubiquitin protein ligase 3)
- HES1 (hes family bHLH transcription factor 1)
- HMCN1 (hemicentin 1)
- HOXD12 (homeobox D12)
- IER5L (immediate early response 5 like)
- IGF2BP1 (insulin like growth factor 2 mRNA binding protein 1)
- ISOC1 (isochorismatase domain containing 1)
- JARID2 (jumonji and AT-rich interaction domain containing 2)
- KCND2 (potassium voltage-gated channel subfamily D member 2)
- LOC100128176
- LOC643355
- LPCAT3 (lysophosphatidylcholine acyltransferase 3)
- LYPD6 (LY6/PLAUR domain containing 6)
- MAP7D1 (MAP7 domain containing 1)
- MAT2A (methionine adenosyltransferase 2A)
- MIR3193 (microRNA 3193)
- MIR96 (microRNA 96)
- NAV3 (neuron navigator 3)
- NTN1 (netrin 1)
- NTN3 (netrin 3)
- NUP35 (nucleoporin 35)
- NUP37 (nucleoporin 37)
- ODF2 (outer dense fiber of sperm tails 2)
- PACRG (parkin coregulated)
- PCDHGA2 (protocadherin gamma subfamily A, 2)
- PEBP1 (phosphatidylethanolamine binding protein 1)
- PRDM8 (PR/SET domain 8)
- PRR3 (proline rich 3)
- PRUNE2 (prune homolog 2 with BCH domain)
- RAB37 (RAB37, member RAS oncogene family)
- RAI14 (retinoic acid induced 14)
- SAMD1 (sterile alpha motif domain containing 1)
- SEMA3B (semaphorin 3B)
- SERGEF (secretion regulating guanine nucleotide exchange factor)
- SH3BP1 (SH3 domain binding protein 1)
- SLC26A10P (solute carrier family 26 member 10, pseudogene)
- SLC35F6 (solute carrier family 35 member F6)
- SLC4A4 (solute carrier family 4 member 4)
- SLC5A2 (solute carrier family 5 member 2)
- SOX8 (SRY-box transcription factor 8)
- SUFU (SUFU negative regulator of hedgehog signaling)
- TAF1B (TATA-box binding protein associated factor, RNA polymerase I subunit B)
- TENM3 (teneurin transmembrane protein 3)
- TGIF2 (TGFB induced factor homeobox 2)
- TGIF2-RAB5IF (TGIF2-RAB5IF readthrough)
- THADA (THADA armadillo repeat containing)
- THRAP3 (thyroid hormone receptor associated protein 3)
- TMEM256 (transmembrane protein 256)
- TMEM92 (transmembrane protein 92)
- TYROBP (transmembrane immune signaling adaptor TYROBP)
- UNC80 (unc-80 subunit of NALCN channel complex)
- UPF1 (UPF1 RNA helicase and ATPase)
- ZNF362 (zinc finger protein 362)

Gene list: GLI2
GLI family zinc finger 2. This gene encodes a protein which belongs to the C2H2-type zinc finger protein subclass of the Gli family. Members of this subclass are characterized as transcription factors which bind DNA through zinc finger motifs. These motifs contain conserved H-C links. Gli family zinc finger proteins are mediators of Sonic hedgehog (Shh) signaling and they are implicated as potent oncogenes in the embryonal carcinoma cell. The protein encoded by this gene localizes to the cytoplasm and activates patched Drosophila homolog (PTCH) gene expression. It is also thought to play a role during embryogenesis. The encoded protein is associated with several phenotypes- Greig cephalopolysyndactyly syndrome, Pallister-Hall syndrome, preaxial polydactyly type IV, postaxial polydactyly types A1 and B. [provided by RefSeq, Jul 2008] (NCBI Entrez Gene Database, 2736)
